Gene list: 15892885-tableS1c
Species: Homo sapiens
Database: Enrichr library GeneSigDB
Study: PMID:15892885
Set type: gene signatures transcribed from tables of published papers
Resource: https://pubmed.ncbi.nlm.nih.gov/22110038/

Genes (92):
- AC011247.2
- AC011816.4
- AC018890.1
- ACTN1 (actinin alpha 1)
- ACY1 (aminoacylase 1)
- AL132765.1
- ALDH2 (aldehyde dehydrogenase 2 family member)
- ANXA2P3 (annexin A2 pseudogene 3)
- APRT (adenine phosphoribosyltransferase)
- ARHGAP8 (Rho GTPase activating protein 8)
- ATXN2L (ataxin 2 like)
- BCAM (basal cell adhesion molecule (Lutheran blood group))
- CALM1 (calmodulin 1)
- CAV1 (caveolin 1)
- CAVIN1 (caveolae associated protein 1)
- CBX7 (chromobox 7)
- CDC42EP4 (CDC42 effector protein 4)
- CHRDL1 (chordin like 1)
- CNKSR1 (connector enhancer of kinase suppressor of Ras 1)
- CSRP1 (cysteine and glycine rich protein 1)
- DDHD2 (DDHD domain containing 2)
- DNPH1 (2'-deoxynucleoside 5'-phosphate N-hydrolase 1)
- DPYSL3 (dihydropyrimidinase like 3)
- DUSP3 (dual specificity phosphatase 3)
- EIF4EBP3 (eukaryotic translation initiation factor 4E binding protein 3)
- EMP3 (epithelial membrane protein 3 (MAM blood group))
- ERBB3 (erb-b2 receptor tyrosine kinase 3)
- FAM168B (family with sequence similarity 168 member B)
- FERMT2 (FERM domain containing kindlin 2)
- FKBP4 (FKBP prolyl isomerase 4)
- FLNC (filamin C)
- GJA1 (gap junction protein alpha 1)
- GJB1 (gap junction protein beta 1)
- HMOX2 (heme oxygenase 2)
- IL6ST (interleukin 6 cytokine family signal transducer)
- LAGE3 (L antigen family member 3)
- LARGE1 (LARGE xylosyl- and glucuronyltransferase 1)
- LDHB (lactate dehydrogenase B)
- LGALS1 (galectin 1)
- LHFPL2 (LHFPL tetraspan subfamily member 2)
- MAP1LC3B (microtubule associated protein 1 light chain 3 beta)
- MARCKSL1 (MARCKS like 1)
- MEIS2 (Meis homeobox 2)
- MEN1 (menin 1)
- MRPL12 (mitochondrial ribosomal protein L12)
- MSN (moesin)
- MTX1LP (metaxin 1 like, pseudogene)
- MXRA7 (matrix remodeling associated 7)
- MYH11 (myosin heavy chain 11)
- MYO9B (myosin IXB)
- NACC2 (NACC family member 2)
- NME1 (NME/NM23 nucleoside diphosphate kinase 1)
- NME2 (NME/NM23 nucleoside diphosphate kinase 2)
- NPTN (neuroplastin)
- OVOL2 (ovo like zinc finger 2)
- PABPC1P3 (poly(A) binding protein cytoplasmic 1 pseudogene 3)
- PAFAH1B1 (platelet activating factor acetylhydrolase 1b regulatory subunit 1)
- PALLD (palladin, cytoskeletal associated protein)
- PKP3 (plakophilin 3)
- PPP1R14BP3 (protein phosphatase 1 regulatory inhibitor subunit 14B pseudogene 3)
- PYCR1 (pyrroline-5-carboxylate reductase 1)
- RACK1 (receptor for activated C kinase 1)
- RAP1GAP (RAP1 GTPase activating protein)
- RARRES2 (retinoic acid receptor responder 2)
- RBPMS (RNA binding protein, mRNA processing factor)
- RGS10 (regulator of G protein signaling 10)
- RP11-447H19.1
- RP11-478C6.4
- RP11-742N3.1
- RP4-800G7.1
- RPL27 (ribosomal protein L27)
- RPL28 (ribosomal protein L28)
- RPS18 (ribosomal protein S18)
- RPS7 (ribosomal protein S7)
- RTL8C (retrotransposon Gag like 8C)
- SH3GLB1 (SH3 domain containing GRB2 like, endophilin B1)
- SIM2 (SIM bHLH transcription factor 2)
- SMARCD3 (SWI/SNF related BAF chromatin remodeling complex subunit D3)
- SMPDL3B (sphingomyelin phosphodiesterase acid like 3B)
- SND1 (staphylococcal nuclease and tudor domain containing 1)
- SNORA62 (small nucleolar RNA, H/ACA box 62)
- SNORA64 (small nucleolar RNA, H/ACA box 64)
- SYNM (synemin)
- TACC1 (transforming acidic coiled-coil containing protein 1)
- TGFB3 (transforming growth factor beta 3)
- TLN1 (talin 1)
- TPM1 (tropomyosin 1)
- TPM2 (tropomyosin 2)
- TTLL12 (tubulin tyrosine ligase like 12)
- UAP1 (UDP-N-acetylglucosamine pyrophosphorylase 1)
- UCK2 (uridine-cytidine kinase 2)
- ZCCHC24 (zinc finger CCHC-type containing 24)
